Organism: Homo sapiens
Source: miEAA, miRTarBase mature

microRNAs (6):
- hsa-miR-106a-5p
- hsa-miR-142-3p
- hsa-miR-192-5p
- hsa-miR-193b-3p
- hsa-miR-877-3p
- hsa-miR-92a-3p

microRNA set: TFG
